GO term: nuclease activity
Species: Escherichia coli K-12
Database: Gene Ontology annotations
Description: Catalysis of the cleavage of ester linkages within nucleic acids.
Identifier: GO:0004518
Parent terms: is a catalytic activity, acting on a nucleic acid
Child terms with annotated genes: endonuclease activity (64); exonuclease activity (33); DNA nuclease activity (49); RNA nuclease activity (38)
Aspect: molecular function
Evidence codes: IDA direct assay; IEA electronic annotation

Genes annotated directly (1):
- rbn (ribonuclease BN): enables, IDA PMID:19366704

Genes annotated directly: enables, IEA (4):
- abpA (anti-bacteriophage protein)
- endA (DNA-specific endonuclease I)
- rnr (RNase R)
- xthA (exodeoxyribonuclease III)

Further genes annotated to more specific terms (85):
cas1, cas3, casE, cho, chpB, dnaN, dnaQ, exoX, ghoS, hicA, higB, holB, holD, hsdR, mazF, mcrA, McrB-S, mcrC, mqsR, mrr, mutH, mutM, nei, nfi, nfo,
nth, orn, pnp, polA, polB, ralR, rayT, recA, recB, recC, recD, recE, recJ, relE, rna, rnb, rnc, rnd, rne, rng, rnhA, rnhB, rnlA, rnm, rnpA,
rnt, rph, rpnA, rpnB, rpnC, rpnE, rpsP, rusA, ruvC, sbcB, sbcC, sbcD, smrA, smrB, symE, tatD, uvrA, uvrB, uvrC, vsr, xseA, xseB, yafO, yafQ, yajD,
ybeY, ycfH, ydiZ, ygdG, yhaV, yhbQ, yicC, ymfN, yoeB, yqgF
